Disease: atrophic gastritis
Species: Rattus norvegicus
Database: Rat Genome Database disease ontology annotations
Description: GASTRITIS with atrophy of the GASTRIC MUCOSA, the GASTRIC PARIETAL CELLS, and the mucosal glands leading to ACHLORHYDRIA. Atrophic gastritis usually progresses from chronic gastritis.
Identifier: DOID:8929
Synonyms: gastric atrophy
Parent terms: is a gastritis
Evidence codes: IEP expression pattern; ISO sequence orthology

Genes annotated directly (11):
- Atp4b (ATPase H+/K+ transporting subunit beta): ISO PMID:30539573
- Il1b (interleukin 1 beta): ISO from CTD PMID:19448967
- Mir146a (microRNA 146a): exacerbates, ISO PMID:20721625
- Mir155 (microRNA 155): treatment, IEP PMID:27293468
- Nfkb1 (nuclear factor kappa B subunit 1): severity, ISO PMID:23975431
- Nfkb2 (nuclear factor kappa B subunit 2): ISO PMID:23975431
- Pth (parathyroid hormone): ISO PMID:23447517
- Ptpn11 (protein tyrosine phosphatase, non-receptor type 11): severity, ISO PMID:19589142 | susceptibility, ISO PMID:17211494; ISO PMID:18712962; ISO PMID:22788847
- Rel (REL proto-oncogene, NF-kB subunit): ISO PMID:23975431
- RT1-Bb (RT1 class II, locus Bb): ISO PMID:20082482 | susceptibility, ISO PMID:10616761
- RT1-Db1 (RT1 class II, locus Db1): ISO PMID:20082482
